PMC7674017-mmc2.xlsx-KEA2-1 Hour Up
Homo sapiens, Enrichr library Rummagene signatures

Study: PMC7674017
Set type: gene sets mined from supplementary tables of open-access papers
Resource: https://rummagene.com/

Labelled up (31):
AKT1, BCKDK, C8orf44-SGK3, CDK1, CDK12, CDK2, CHEK2, CSNK1A1, CSNK1E, CSNK2A1, CSNK2A2, CSNK2A3, EEF2K, GSK3B, MAP2K1, MAPK1, MAPK10, MAPK14, MAPK8, MAPK9, PAK2, PAK4, PLK1, PRKACB, PRKD1,
PRKDC, RPS6KA3, RPS6KB2, SGK1, SGK3, TPTEP2-CSNK1E
